Set: nucleosome organization (GO:0034728)
Species: Saccharomyces cerevisiae
Database: YeastEnrichr library GO Biological Process 2018
Set type: genes annotated to a Gene Ontology biological process

Genes (60):
ARP5, ARP6, ARP7, ARP9, ASF1, CAC2, CHD1, CSE4, CYC8, DPB4, ESA1, FPR3, FPR4, FUN30, GCR1, HHT1, HIF1, HTL1, IES1, IES3, INO80, ISW2, LDB7, LYS20, NAP1,
NHP10, NHP6A, NPL6, NUP170, POB3, RLF2, RSC1, RSC2, RSC3, RSC30, RSC4, RSC58, RSC6, RSC8, RSC9, RTT102, RVB1, RVB2, SAS2, SFH1, SNF2, SNF5, SPT16, SPT6, STH1,
SWC3, SWC4, SWC5, SWR1, TAF14, TUP1, VPS71, VPS72, VPS75, YAF9
